# PMC3102668-pone.0019774.s021.xls-LT3 Vs LT2-up Regulation-Pig Gene Symbol

Organism: Homo sapiens
Source: Enrichr library Rummagene signatures
Set type: gene sets mined from supplementary tables of open-access papers
Resource: https://rummagene.com/

Labelled up (30):
- ACADM (acyl-CoA dehydrogenase medium chain)
- ACADS (acyl-CoA dehydrogenase short chain)
- AMPD1 (adenosine monophosphate deaminase 1)
- CA3 (carbonic anhydrase 3)
- CAV1 (caveolin 1)
- CAV2 (caveolin 2)
- CDKN1B (cyclin dependent kinase inhibitor 1B)
- CKM (creatine kinase, M-type)
- COX7C (cytochrome c oxidase subunit 7C)
- CTSB (cathepsin B)
- EGF (epidermal growth factor)
- ENO3 (enolase 3)
- FABP3 (fatty acid binding protein 3)
- HSP90AB1 (heat shock protein 90 alpha family class B member 1)
- HSP90AB3P (heat shock protein 90 alpha family class B member 3, pseudogene)
- MEF2C (myocyte enhancer factor 2C)
- MYH7 (myosin heavy chain 7)
- MYL11 (myosin light chain 11)
- NR3C1 (nuclear receptor subfamily 3 group C member 1)
- OGT (O-linked N-acetylglucosamine (GlcNAc) transferase)
- PFKM (phosphofructokinase, muscle)
- PGAM2 (phosphoglycerate mutase 2)
- PPP2CA (protein phosphatase 2 catalytic subunit alpha)
- RAMP1 (receptor activity modifying protein 1)
- RPSA (ribosomal protein SA)
- RPSA2 (ribosomal protein SA 2)
- RYR1 (ryanodine receptor 1)
- RYR3 (ryanodine receptor 3)
- TPM2 (tropomyosin 2)
- UGP2 (UDP-glucose pyrophosphorylase 2)

Study: PMC3102668
